# HP_SHORT_GREATER_SCIATIC_NOTCH

Organism: Homo sapiens
Source: MSigDB 2026.2.Hs, Human Phenotype Ontology

Short greater sciatic notch. The sacroiliac joint in the bony pelvis connects the sacrum and the ilium of the pelvis, which are joined by strong ligaments. The notch is located directly superior to the joint. This term refers to a reduction in the height of the notch. [https://orcid.org/0000-0002-0736-9199]

Members (5):
- COL2A1 (collagen type II alpha 1 chain)
- FGFR3 (fibroblast growth factor receptor 3)
- GPC3 (glypican 3)
- SLC26A2 (solute carrier family 26 member 2)
- TRPV4 (transient receptor potential cation channel subfamily V member 4)

Exact source: HP:0003185
